Disease: Hypertensive heart and renal disease
Species: Homo sapiens
Database: DisGeNET, all sources
UMLS: C0155601
Class: Disease or Syndrome

Score below 0.1, mostly text-mined (9):
- AVP (arginine vasopressin)
- CHGA (chromogranin A)
- DPP4 (dipeptidyl peptidase 4)
- GCKR (glucokinase regulator)
- LEP (leptin)
- MME (membrane metalloendopeptidase)
- PYY (peptide YY)
- CDK5RAP3 (CDK5 regulatory subunit associated protein 3)
- OR10A4 (olfactory receptor family 10 subfamily A member 4)
